Organism: Bos taurus
Source: Gene Ontology annotations
Aspect: biological process
Evidence codes: IBA biological aspect of ancestor; IEA electronic annotation; ISS sequence or structural similarity

Genes annotated directly (2):
- MDM4 (MDM4 regulator of p53): involved in, IBA
- NKX3-1 (NK3 homeobox 1): involved in, ISS; IEA

Genes annotated directly: involved in, IEA (7):
F1MNS7, LGMN, MDM2, MEIS2, RPS6KB1, SMOC2, TAL1

Genes annotated directly: involved in, ISS (7):
BIRC5 STAT5B AURKA USP2 PRKCA STAT5A HSF1

Further genes annotated to more specific terms (45):
NSMCE2 KMT2E CPSF3 RRM2 CDC25C VPS4B DTL RRM1 MBLAC1 RB1 CDC20 CNPY4 FGF10 RGCC EIF4G1 ADAM17 SKA1 CCND1 CCND2 HES1 STIL CDC25A SKA3 STOX1 A0A3Q1M862
CDC23 CUL3 SASS6 ANAPC5 ANAPC11 FBXO5 CCND3 ANKRD17 AIF1 KLHL18 RAD51B MTBP ANAPC7 LSM11 RAD51C PLK1 LSM10 CDK4 RPTOR CCNE2

GO term: positive regulation of mitotic cell cycle
Any process that activates or increases the rate or extent of progression through the mitotic cell cycle.
Identifier: GO:0045931
Synonyms: positive regulation of mitotic cell cycle progression; positive regulation of progression through mitotic cell cycle; up regulation of progression through mitotic cell cycle; up-regulation of progression through mitotic cell cycle; upregulation of progression through mitotic cell cycle
Parent terms: is a regulation of mitotic cell cycle; is a positive regulation of cell cycle
Regulates: positively regulates mitotic cell cycle
Child terms with annotated genes: positive regulation of mitotic cell cycle, embryonic (1); positive regulation of mitotic cell cycle phase transition (45)
